Organism: Homo sapiens
Source: miEAA, NPInter mature

microRNAs (31):
hsa-miR-338-3p, hsa-miR-23c, hsa-miR-23b-3p, hsa-miR-143-3p, hsa-miR-1827, hsa-miR-449c-5p, hsa-miR-4262, hsa-miR-28-3p, hsa-miR-124-3p, hsa-miR-181c-3p, hsa-miR-1303, hsa-miR-3139, hsa-miR-7-2-3p, hsa-miR-708-3p, hsa-miR-651-5p, hsa-miR-181b-3p, hsa-miR-4301, hsa-miR-506-3p, hsa-miR-181d-5p, hsa-miR-181b-5p, hsa-miR-665, hsa-miR-3143, hsa-miR-3117-3p, hsa-miR-323a-3p, hsa-miR-23a-3p,
hsa-miR-130a-3p, hsa-miR-302c-3p, hsa-miR-548t-5p, hsa-miR-181a-3p, hsa-miR-92a-1-5p, hsa-miR-7-1-3p

microRNA set: C2orf69
